Organism: Arabidopsis thaliana
Source: Gene Ontology annotations
Aspect: biological process
Evidence codes: IBA biological aspect of ancestor; IDA direct assay; IGI genetic interaction; IMP mutant phenotype; NAS non-traceable author statement; TAS traceable author statement

Genes annotated directly (22):
- AT1G14130 (2-oxoglutarate (2OG) and Fe(II)-dependent oxygenase superfamily protein): acts upstream of or within, IMP PMID:27651491
- AT2G32280 (GPI inositol-deacylase C, putative (DUF1218)): involved in, IMP PMID:29139551
- FOLB2 (Dihydroneopterin aldolase): acts upstream of or within, IMP PMID:36587293
- GH3.17 (Auxin-responsive GH3 family protein): acts upstream of or within, TAS PMID:15659623
- AT5G01990 (Auxin efflux carrier family protein): involved in, IBA
- RGTB1 (RAB geranylgeranyl transferase beta subunit 1): acts upstream of or within, IMP PMID:32939545; IMP PMID:34360673
- AT5G47390 (myb-like transcription factor family protein): involved in, IMP PMID:23888064; IMP PMID:25920996
- URO (C2H2 and C2HC zinc fingers superfamily protein): acts upstream of or within, IMP PMID:20466845
- AT1G71090 (Auxin efflux carrier family protein): involved in, IDA PMID:22504182; IBA
- mtHsc70-1 (mitochondrial heat shock protein 70-1): acts upstream of or within, IMP PMID:33744930
- ABCG37 (pleiotropic drug resistance 9): involved in, IMP PMID:16877699
- TCP15 (TCP family transcription factor): acts upstream of or within, IGI with TCP14 PMID:26303297
- GH3.3 (Auxin-responsive GH3 family protein): acts upstream of or within, TAS PMID:15659623
- 5PTASE13 (Endonuclease/exonuclease/phosphatase family protein): acts upstream of or within, IMP PMID:16299182
- EXO70A3 (exocyst subunit exo70 family protein A3): involved in, IDA
- AT5G65980 (Auxin efflux carrier family protein): involved in, IBA
- WES1 (Auxin-responsive GH3 family protein): acts upstream of or within, TAS PMID:15659623
- GH3.4 (Auxin-responsive GH3 family protein): acts upstream of or within, TAS PMID:15659623
- BRU6 (Auxin-responsive GH3 family protein): acts upstream of or within, TAS PMID:15659623
- AXR1 (NAD(P)-binding Rossmann-fold superfamily protein): acts upstream of or within, NAS PMID:17655650
- DFL1 (Auxin-responsive GH3 family protein): acts upstream of or within, TAS PMID:15659623
- AT2G17500 (Auxin efflux carrier family protein): involved in, IDA PMID:22504182; IBA

GO term: intracellular auxin homeostasis
A homeostatic process involved in the maintenance of a steady state level of auxin within a cell.
Identifier: GO:0140964
Synonyms: cellular auxin homeostasis
Parent terms: is a intracellular chemical homeostasis
